# nephronophthisis 16

Organism: Homo sapiens
Source: GenCC gene-disease validity submissions

Genes (1):
- ANKS6 (ankyrin repeat and sterile alpha motif domain containing 6): definitive (autosomal recessive, ClinGen) PMID:23793029 PMID:25599650; strong (autosomal recessive, Labcorp Genetics (formerly Invitae)) PMID:16207829 PMID:17855640; strong (autosomal recessive, PanelApp Australia) PMID:23793029 PMID:24610927

Identifier: MONDO:0014158
